# PC(20:4(5Z,8Z,11Z,14Z)/20:4(5Z,8Z,11Z,14Z))

Organism: Homo sapiens
Source: Harmonizome dataset HMDB Metabolites of Enzymes
Set type: metabolite
Association: protein-metabolite associations by manual literature curation
Measurement: association by literature curation

Genes (77):
- ABCB4 (ATP binding cassette subfamily B member 4)
- APOA5 (apolipoprotein A5)
- ARFGAP1 (ARF GTPase activating protein 1)
- ATP10A (ATPase phospholipid transporting 10A (putative))
- ATP10B (ATPase phospholipid transporting 10B (putative))
- ATP10D (ATPase phospholipid transporting 10D (putative))
- ATP11A (ATPase phospholipid transporting 11A)
- ATP11B (ATPase phospholipid transporting 11B (putative))
- ATP11C (ATPase phospholipid transporting 11C (ATP11C blood group))
- ATP8A1 (ATPase phospholipid transporting 8A1)
- ATP8A2 (ATPase phospholipid transporting 8A2)
- ATP8B1 (ATPase phospholipid transporting 8B1)
- ATP8B2 (ATPase phospholipid transporting 8B2)
- ATP8B3 (ATPase phospholipid transporting 8B3)
- ATP8B4 (ATPase phospholipid transporting 8B4 (putative))
- ATP9A (ATPase phospholipid transporting 9A)
- BDH1 (3-hydroxybutyrate dehydrogenase 1)
- CEPT1 (choline/ethanolamine phosphotransferase 1)
- CHKA (choline kinase alpha)
- CHPT1 (choline phosphotransferase 1)
- CLC (Charcot-Leyden crystal galectin)
- LCAT (lecithin-cholesterol acyltransferase)
- LPCAT1 (lysophosphatidylcholine acyltransferase 1)
- LPCAT2 (lysophosphatidylcholine acyltransferase 2)
- LPCAT3 (lysophosphatidylcholine acyltransferase 3)
- LRAT (lecithin retinol acyltransferase)
- LYPLA1 (lysophospholipase 1)
- LYPLA2 (lysophospholipase 2)
- MOGAT2 (monoacylglycerol O-acyltransferase 2)
- PCTP (phosphatidylcholine transfer protein)
- PCYT1A (phosphate cytidylyltransferase 1A, choline)
- PCYT1B (phosphate cytidylyltransferase 1B, choline)
- PEBP1 (phosphatidylethanolamine binding protein 1)
- PEBP4 (phosphatidylethanolamine binding protein 4)
- PEMT (phosphatidylethanolamine N-methyltransferase)
- PITPNA (phosphatidylinositol transfer protein alpha)
- PITPNB (phosphatidylinositol transfer protein beta)
- PITPNM1 (phosphatidylinositol transfer protein membrane associated 1)
- PITPNM2 (phosphatidylinositol transfer protein membrane associated 2)
- PITPNM3 (PITPNM family member 3)
- PLA2G10 (phospholipase A2 group X)
- PLA2G12A (phospholipase A2 group XIIA)
- PLA2G12B (phospholipase A2 group XIIB)
- PLA2G15 (phospholipase A2 group XV)
- PLA2G1B (phospholipase A2 group IB)
- PLA2G2A (phospholipase A2 group IIA)
- PLA2G2C (phospholipase A2 group IIC)
- PLA2G2D (phospholipase A2 group IID)
- PLA2G2E (phospholipase A2 group IIE)
- PLA2G2F (phospholipase A2 group IIF)
- PLA2G3 (phospholipase A2 group III)
- PLA2G4A (phospholipase A2 group IVA)
- PLA2G4B (phospholipase A2 group IVB)
- PLA2G4C (phospholipase A2 group IVC)
- PLA2G4D (phospholipase A2 group IVD)
- PLA2G4E (phospholipase A2 group IVE)
- PLA2G4F (phospholipase A2 group IVF)
- PLA2G5 (phospholipase A2 group V)
- PLA2G6 (phospholipase A2 group VI)
- PLB1 (phospholipase B1)
- PLCD3 (phospholipase C delta 3)
- PLD1 (phospholipase D1)
- PLD2 (phospholipase D2)
- PLD3 (phospholipase D family member 3)
- PLD4 (phospholipase D family member 4)
- PLD6 (phospholipase D family member 6)
- PLSCR1 (phospholipid scramblase 1)
- PLSCR2 (phospholipid scramblase 2)
- PLSCR3 (phospholipid scramblase 3)
- PLSCR4 (phospholipid scramblase 4)
- PLSCR5 (phospholipid scramblase family member 5)
- PLTP (phospholipid transfer protein)
- PNPLA6 (patatin like domain 6, lysophospholipase)
- PTDSS1 (phosphatidylserine synthase 1)
- SCGB1A1 (secretoglobin family 1A member 1)
- SGMS1 (sphingomyelin synthase 1)
- SGMS2 (sphingomyelin synthase 2)

Link: http://www.hmdb.ca/metabolites/HMDB08443
